microRNA set: positive regulation of dendrite extension
Species: Homo sapiens
Database: miEAA, miRPathDB GO Biological process mature

microRNAs (1):
- hsa-miR-6731-3p
